Set: PMC6063960-41598 2018 29472 MOESM5 ESM.xlsx-lightcyan Module HF-DMRTB1 DMRTB1
Species: Homo sapiens
Database: Enrichr library Rummagene transcription factors
Study: PMC6063960
Set type: gene sets mined from supplementary tables of open-access papers
Resource: https://rummagene.com/

Genes (233):
ABCC8, ADGRG6, ADH7, ALKBH8, ALOX15, AMACR, AMY1A, AMY1B, AMY1C, AMY2A, AMY2B, ANKRD29, ANKRD44, APAF1, APOE, AQP8, ARL4C, ASCL5, AURKC, BRD8, CACNB4, CASP8AP2, CAT, CCDC154, CCDC190,
CCDC88C, CCL24, CCL25, CDK10, CDKN2A, CEP152, CHRNE, CLDN6, CPNE1, CR1, CR1L, CRTAC1, CRYAA, CSRP2, CXCL11, CYP26A1, CYSLTR2, DLX1, DLX2, DLX6, DMP1, DOP1A, DSG1, DSP, DUSP6,
DZANK1, EDDM3A, EDDM3B, EFCAB10, ENTPD3, EOMES, ETNK1, EVI2B, EVX1, FAIM2, FATE1, FBF1, FCHSD2, FCRL3, FCRL5, FNIP2, FZD10, GABRQ, GAL3ST2, GBP4, GBP7, GDF6, GEMIN5, GFOD1, GKN1,
GPLD1, GRM8, HEATR9, HECW2, HLA-DRB1, HLA-DRB3, HLA-DRB4, HLA-DRB5, HMGB4, HOXA11, HOXA13, HOXC11, HRNR, HS3ST4, HSF2BP, INTS6, JARID2, KAT2B, KERA, KIAA0586, KIFBP, KIR2DL1, KIR2DL2, KIR2DL3, KIR2DL4,
KIR2DL5A, KIR2DL5B, KIR2DP1, KIR2DS1, KIR2DS2, KIR2DS3, KIR2DS4, KIR2DS5, KIR3DL1, KIR3DL2, KIR3DL3, KIR3DP1, KIR3DS1, KRIT1, KRT9, LDB3, LECT2, LEMD1, LIPF, LMO4, LRRC8E, LTO1, MAFB, MAP3K4, MAP4,
MED23, MKS1, MLH3, MLYCD, MTHFSD, MYLK2, NDUFAF7, NEFL, NEK4, NKX1-2, NLGN4X, NLGN4Y, NOS1, NRDE2, NRG1, NTRK1, NUAK2, OR10H3, OR10H4, OR6C65, OSGEPL1, OTX2, PAQR5, PCGF3, PHGR1,
PHOSPHO2, POLR3D, PPP3CA, PPWD1, PRR27, PTCD1, RAD51D, RBM44, RIPK2, SALL1, SARDH, SEBOX, SERTAD2, SFTPA1, SFTPA2, SHISA9, SLAMF9, SLC10A2, SLC23A1, SLC25A53, SLC30A8, SLC35B3, SLC5A5, SLC9A3, SMCO1,
SPATA31A1, SPATA31A3, SPATA31A5, SPATA31A6, SPATA31A7, SPATA31C1, SPATA31C2, SPATA31E1, SPINK13, SPINK6, SPINK7, SULT1C3, SULT1C4, SYCE3, SYT14, TAB2, TACR3, TAMM41, TBX4, TDRD12, THBS4, THOC1, TIFA, TJP3, TMCO2,
TMIGD1, TMPRSS11F, TOX, TRIM43, TRIM43B, TRIM49, TRIM49B, TRIM49C, TRIM49D1, TRIM49D2, TRIM50, TRIM51, TRIM51G, TRIM64, TRIM64B, TRIM64C, TRIM77, TRPC4, TTC9C, UBL4B, USP40, VWCE, WDR5B, ZC4H2, ZCCHC8,
ZFP3, ZKSCAN3, ZKSCAN4, ZKSCAN5, ZMYND8, ZNF189, ZNF322, ZSCAN20
